Organism: Homo sapiens
Source: Enrichr library OMIM Expanded
Set type: genes associated with a disease
Resource: http://www.omim.org/downloads

Genes (85):
PRKACA EGFR GNAQ AKAP13 TFAP2A LHB CRHR1 GNAI2 NFKB1 AIP RGS18 HSP90AA1 DRD2 GTF2B EIF2B5 ADCY1 NOTCH3 AXIN2 PLAG1 CREB1 ARHGEF4 PTK2 GIPC1 ADCY2 KPNA2
CEBPA POU2F1 HNF1B IQGAP1 MLC1 STAT3 GNAS ADCY5 HDAC2 NR2F1 JAK2 DRD1 CCND1 CTNNB1 CDX2 PTGIR EIF2B1 CGA SMAD1 PPARA CSNK2A2 SCP2 EIF2B3 IGF1R RELA
CXCR2 TSHR PTPN13 EIF2B2 FUS PPP2CA THRA CAV1 HMGA2 BUB1 NCOR2 VIPR1 CSNK2A1 EP300 APC MEN1 ADRB2 CDK1 JAK1 ARNT CAV3 HNF4A ADORA2A CREBBP CTBP1
HNF1A FOS PTPRU LHCGR TSHB PIK3R1 NHERF1 OPRD1 AHR PTPRK

Gene list: leukoencephalopathy
